Organism: Nakaseomyces glabratus CBS 138
Source: Gene Ontology annotations
Aspect: biological process
Evidence codes: IEA electronic annotation

Genes annotated directly (2):
- CAGL0J10516g: acts upstream of or within, IEA
- CAGL0M09757g: acts upstream of or within, IEA

Further genes annotated to more specific terms (75):
- ADA2 (chromatin-binding transcription regulator ADA2)
- BMH1(B)
- CAGL0A00605g
- CAGL0A03256g
- CAGL0B03509g
- CAGL0C00473g
- CAGL0C01903g
- CAGL0C02453g
- CAGL0D01012g
- CAGL0D01826g
- CAGL0D02244g
- CAGL0D03564g
- CAGL0D04620g
- CAGL0E04752g
- CAGL0E05720g
- CAGL0F00451g
- CAGL0F00495g
- CAGL0F01397g
- CAGL0F04741g
- CAGL0F05269g
- CAGL0F05973g
- CAGL0F06149g
- CAGL0F06391g
- CAGL0G02805g
- CAGL0G03047g
- CAGL0G03399g
- CAGL0G09196g
- CAGL0H03553g
- CAGL0H07535g
- CAGL0H07667g
- CAGL0I03498g
- CAGL0I04422g
- CAGL0I05390g
- CAGL0I05852g
- CAGL0I07029g
- CAGL0I08899g
- CAGL0I09064g
- CAGL0I09218g
- CAGL0I09504g
- CAGL0J01089g
- CAGL0J03872g
- CAGL0J05346g
- CAGL0J07216g
- CAGL0J08822g
- CAGL0J11638g
- CAGL0K00605g
- CAGL0K01815g
- CAGL0K05071g
- CAGL0K06369g
- CAGL0K06699g
- CAGL0K11440g
- CAGL0L02629g
- CAGL0L03410g
- CAGL0L06182g
- CAGL0L09823g
- CAGL0L10648g
- CAGL0M10153g
- CAGL0M11220g
- CAGL0M11550g
- CAGL0M11968g
- CNA1
- GCN2 (serine/threonine-protein kinase GCN2)
- GLC7 (type 1 serine/threonine-protein phosphatase catalytic subunit GLC7)
- HOG1 (mitogen-activated protein kinase HOG1)
- PHO85 (cyclin-dependent serine/threonine-protein kinase PHO85)
- PPH21 (serine/threonine-protein phosphatase)
- RAD50 (MRX complex DNA-binding subunit)
- RAD53 (serine/threonine/tyrosine protein kinase RAD53)
- RHO1 (Rho family GTPase RHO1)
- RIM15 (protein kinase RIM15)
- SKY1 (serine/threonine protein kinase SKY1)
- SLT2 (mitogen-activated serine/threonine-protein kinase SLT2)
- TEM1 (Ras family GTPase TEM1)
- VIP1 (inositol polyphosphate kinase VIP1)
- ZCF11

GO term: regulation of cell cycle
Any process that modulates the rate or extent of progression through the cell cycle.
Identifier: GO:0051726
Synonyms: cell cycle modulation; cell cycle regulation; control of cell cycle progression; modulation of cell cycle progression; regulation of cell cycle progression; regulation of progression through cell cycle
Parent terms: is a regulation of cellular process
Regulates: regulates cell cycle
Child terms with annotated genes: regulation of mitotic cell cycle (49); regulation of cell cycle process (70); negative regulation of cell cycle (43); positive regulation of cell cycle (36); regulation of meiotic cell cycle (19)
